Signature: StemCell_Ehrchen07_20genes
Species: Homo sapiens
Database: GeneSigDB
Description: Table 2. Genes down-regulated by GC treatment * Genes up-regulated by IFNgamma. † Facultative value  the signal in GC-treated cells was below the detection limit (detection P < .05  Affymetrix MAS 5.1).
Tissue: Stem Cell
Study organism: Human
Platform: affy_U133A
Source paper: PMID 17018861, Table21

Genes (20):
- CCL5 (C-C motif chemokine ligand 5)
- CYBB (cytochrome b-245 beta chain)
- IFITM1 (interferon induced transmembrane protein 1)
- STAT1 (signal transducer and activator of transcription 1)
- PTGS1 (prostaglandin-endoperoxide synthase 1)
- WARS1 (tryptophanyl-tRNA synthetase 1)
- SCO2 (synthesis of cytochrome C oxidase 2)
- CXCL10 (C-X-C motif chemokine ligand 10)
- CXCL9 (C-X-C motif chemokine ligand 9)
- TNFSF10 (TNF superfamily member 10)
- CST7 (cystatin F)
- DNASE1L3 (deoxyribonuclease 1L3)
- OLR1 (oxidized low density lipoprotein receptor 1)
- CXCL11 (C-X-C motif chemokine ligand 11)
- PEA15 (proliferation and apoptosis adaptor protein 15)
- LST1 (leukocyte specific transcript 1)
- FCN1 (ficolin 1)
- CD36 (CD36 molecule (CD36 blood group))
- GBP1 (guanylate binding protein 1)
- ITGAL (integrin subunit alpha L)
